NCR2 (Homo sapiens): relations recorded in curated interaction databases

NCR2 interacts with B2M (IntAct) [PMID 20164429]; KMT2E (IntAct) [PMID 23958951]; PCNA (IntAct) [PMID 22021614]; RNF123 (BioGRID) [PMID 29676528]; TYROBP (IntAct/BioGRID/HPRD) [PMID 10049942, 14707061].